exostosis
Homo sapiens, Alliance of Genome Resources disease annotations

A hyperostosis that involves formation of new bone on the surface of preexisting bone.

Identifier: DOID:203
Synonyms: bony outgrowth; exostoses; orbital exostosis; swimmer's exostosis
Parent terms: is a hyperostosis
Child terms with annotated genes: hereditary multiple exostoses (6)
Evidence codes: IEA electronic annotation

Associated genes (6):
- CSH1 (chorionic somatomammotropin hormone 1): marker via orthology, IEA based on Gh1 (Rno)
- CSH2 (chorionic somatomammotropin hormone 2): marker via orthology, IEA based on Gh1 (Rno)
- CSHL1 (chorionic somatomammotropin hormone like 1): marker via orthology, IEA based on Gh1 (Rno)
- GH1 (growth hormone 1): marker via orthology, IEA based on Gh1 (Rno)
- GH2 (growth hormone 2): marker via orthology, IEA based on Gh1 (Rno)
- IGF1 (insulin like growth factor 1): marker via orthology, IEA based on Igf1 (Rno)

Further genes annotated to more specific terms (6):
- EXTL1 (exostosin like glycosyltransferase 1)
- EXTL3 (exostosin like glycosyltransferase 3)
- EXT2 (exostosin glycosyltransferase 2)
- PTPN11 (protein tyrosine phosphatase non-receptor type 11)
- PTH1R (parathyroid hormone 1 receptor)
- EXT1 (exostosin glycosyltransferase 1)
